Organism: Homo sapiens
Source: ChEA3 tissue library, pancreas
Content: genes co-expressed with the factor in samples of this tissue

Co-expressed genes (300):
RP1-190J20.2, RP11-16E18.1, SPATA45, RP11-458I7.1, USP29, RPL35AP3, CTD-2651B20.4, CDIPTOSP, C2orf69P1, AC068044.1, OR4F13P, PNLIPP1, RPS15AP40, AC133551.1, YPEL5P2, RP1-303A1.1, RBMY2FP, GRPEL2P2, RP11-366I13.3, AC013267.1, ELOCP31, RPL17P40, CTD-2014N11.1, AP000797.2, RP11-234N17.1,
RBMX2P3, HSPE1P2, RP11-439A17.5, RPL11P5, CTD-2182N23.1, RP11-1042B17.2, IGBP1P1, DUTP5, RP4-575N6.2, RP11-429A20.2, RP11-97O12.3, RPS15AP17, MED28P8, RP11-569G9.7, TVP23BP1, RP11-597K23.1, RPS11P6, COX8C, CIR1P3, RP11-820K3.2, CSNK1A1P1, RPL13P, RPL34P1, MS4A13, RP11-730A19.7,
RPL21P50, RP11-609L23.2, RP11-363H12.1, CBX3P8, RP11-115M14.1, RP11-254G11.1, AC096649.1, OR7E37P, C1orf141, RP11-700P18.2, OR10AE3P, RP11-113K21.1, RP1-144C9.2, RPL21P132, RP11-401E9.3, AC007389.2, RPEL1, RPL13AP, RP11-151H2.3, AC136612.1, EIF4A1P3, RP11-227H15.7, RP1-290I10.2, RPL17P49, H3-5,
MRPS21P1, WASHC2EP, RPL23AP25, CTD-2028E8.1, RPL12P6, RP11-333A23.2, RP11-132G19.3, RFESDP1, RP11-793K1.1, RP1-196A12.1, RP11-339B9.1, OR7E111P, OR7E43P, RP11-270L13.1, RP11-108B14.4, PPP1R1AP1, NOTO, OR4C1P, RPLP1P13, RP11-809H16.3, KRTAP5-7, RP11-112J1.1, RPL17P37, RP11-401F2.2, GTF3AP6,
SCGB1D2, RP11-266L9.4, RP11-310N16.1, PPIAL4C, FMO9P, RP11-69M1.4, VDAC1P4, OR7E14P, MTND5P23, RP11-81A22.5, GPR12, NMNAT1P1, SCT, AP000889.2, RP11-234B24.5, XXBAC-BCX105G6.12, RP11-306I1.1, RPL29P28, RP11-158I9.1, RP11-5O23.1, FTLP10, ALG1L9P, RP11-58A11.2, RP4-612C19.1, OR5BT1P,
RP11-718B12.5, VWC2, RP11-90E9.1, RP5-1136G2.1, CKLF-CMTM1, CTD-2086L14.1, RP5-1068B5.1, CRIPTO3, RP5-1050K3.3, RP11-211A18.2, HIGD1AP8, RPS7P2, RP11-15B17.2, GS1-388B5.4, HSPE1P1, RP11-277B15.1, RPS2P52, RP11-165H4.2, RP11-673D15.8, CTD-2410N18.1, TP53TG3F, OR52N3P, RPL13P6, RP11-570G20.1, RPS24P16,
RP11-266L9.1, FIMP1, TMA16P2, RP11-8L18.2, RP11-434J24.2, UNGP1, VENTXP4, EI24P1, NDUFS5P3, RP11-119H12.1, RP11-71C5.2, RP4-612B18.1, FRMD8P1, OR1J1, SAA3P, VMO1, RP11-680L20.1, PGAM1P11, PPP1R2P10, FHP1, RPL17P45, RP11-983G14.3, RP1-140K8.2, NACAP7, CCDC70,
RP11-402L1.12, COX5AP2, RPS26P56, CH17-184J24.1, RP11-290O12.1, RPL23AP16, RPL13P2, SUGT1P3, RP11-67P15.1, IL26, RPS15AP24, NDUFS5P2, RPS27P25, RP11-360O19.5, RP11-195C7.2, ZNF859P, RP11-140L24.3, USP9YP4, RP11-820K3.3, RP11-692M12.5, RPL27AP, TUBB4BP3, RPL27AP5, RP11-707M1.7, SNRPCP14,
RP11-51L5.1, RP11-347H15.5, MTATP6P13, RP11-244J10.1, POTEM, ABCA17P, BRDT, AP000797.1, CTD-2515H24.1, RP4-728D4.3, HMGB1P42, RP11-466F5.6, NRL, USP9YP3, AC025750.5, OR51A3P, RP11-591L14.1, RP11-452G18.2, RP11-578F21.3, RP11-465N4.2, RP11-175E9.2, VSIG8, RP3-348I23.3, ATOH7, RPL12P33,
RPSAP27, EIF3EP2, NXT1P1, EIF4A1P13, RPL21P116, RP5-1065J22.4, OSTCP5, RP11-895M11.2, RPL21P23, NACAP5, OR7E13P, ABCC6P2, RPL27AP8, SAR1AP3, CYCSP4, RAB42P1, RP13-824C8.2, ATF4P4, NR1I3, RP11-214K3.25, NUFIP1P1, IL17C, RP11-567M21.3, RP11-330C7.3, RPL21P13,
CKAP2P1, RP11-2G17.1, RPL5P15, RP11-159H3.1, RPS7P3, RP11-8J23.1, ELOCP3, RP11-113C12.8, RP11-390M11.1, SNRPCP6, SERBP1P4, MRPS16P2, OR51N1P, AC104634.3, RPL23AP58, RP11-129O7.2, NDST4, APOOP5, SPTLC1P4, OR7E106P, GDF5-AS1, RPL3P13, RPL21P112, NRBF2P4, TSGA13,
RP4-657E11.10, RPS17P1, COX4I1P1, AC017079.4, RP11-295P9.2, ATP1B4, DYNLRB2, RP11-613G13.1, RPL36AP21, HMGB3P1, RP11-203F10.6, RP11-428G5.1, RP11-7F17.1, TOMM20L, RP11-16L9.1, DUSP13B, RPL17P11, RP11-113C12.4, RP11-415I12.1, OR7E23P, CA6, AC005229.7, SLIRP-OT1, RP11-487I5.4, BMS1P15

Transcription factor: DUXA (double homeobox A)
